Schwann cell proliferation
Danio rerio, ZFIN single-gene phenotypes, by affected structure or process

The multiplication or reproduction of Schwann cells, resulting in the expansion of their population. Schwann cells are a type of glial cell in the peripheral nervous system.

Identifier: GO:0014010
Parent terms: is a glial cell proliferation
Aspect: biological process

Genes whose perturbation gives this phenotype (1):
- nrg1 (neuregulin 1): (decreased process quality) nrg1<z26/z26>; zf15Tg ZDB-PUB-111019-16
